Organism: Homo sapiens
Source: DisGeNET, curated associations
Class: Disease or Syndrome

Associated genes (85):
- CCN2 (cellular communication network factor 2): score 0.70; CTD; 4 papers
- TGFB1 (transforming growth factor beta 1): score 0.70; CTD; 7 papers
- EDN1 (endothelin 1): score 0.60; CTD; 1 papers
- IL1B (interleukin 1 beta): score 0.60; CTD; 2 papers
- MMP9 (matrix metallopeptidase 9): score 0.60; CTD; 1 papers
- NFE2L2 (NFE2 like bZIP transcription factor 2): score 0.60; CTD; 1 papers
- IL4 (interleukin 4): score 0.57; CTD; 2 papers
- CCL2 (C-C motif chemokine ligand 2): score 0.57; CTD; 3 papers
- IL13 (interleukin 13): score 0.56; CTD; 1 papers
- TIMP1 (TIMP metallopeptidase inhibitor 1): score 0.56; CTD; 1 papers
- AGT (angiotensinogen): score 0.55; CTD; 2 papers
- CSF2 (colony stimulating factor 2): score 0.51; CTD; 1 papers
- HPS1 (HPS1 biogenesis of lysosomal organelles complex 3 subunit 1): score 0.48; GENOMICS_ENGLAND; 1 papers
- FAM13A (family with sequence similarity 13 member A): score 0.44; CTD; 1 papers
- DSP (desmoplakin): score 0.43; CTD; 1 papers
- ABCA3 (ATP binding cassette subfamily A member 3): score 0.42; CTD; 1 papers
- AP3B1 (adaptor related protein complex 3 subunit beta 1): score 0.42; GENOMICS_ENGLAND; 1 papers
- FN1 (fibronectin 1): score 0.40; CTD; 1 papers
- HGF (hepatocyte growth factor): score 0.40; CTD; 1 papers
- IL6 (interleukin 6): score 0.40; CTD; 2 papers
- TNF (tumor necrosis factor): score 0.40; CTD; 5 papers
- HMGB1 (high mobility group box 1): score 0.39; CTD; 1 papers
- TGFA (transforming growth factor alpha): score 0.38; CTD; 1 papers
- STAT3 (signal transducer and activator of transcription 3): score 0.37; CTD; 1 papers
- IGF1 (insulin like growth factor 1): score 0.36; CTD; 1 papers
- FGF2 (fibroblast growth factor 2): score 0.34; CTD; 1 papers
- MTOR (mechanistic target of rapamycin kinase): score 0.34; CTD; 1 papers
- CXCL8 (C-X-C motif chemokine ligand 8): score 0.34; CTD; 2 papers
- AREG (amphiregulin): score 0.33; CTD; 1 papers
- MMP2 (matrix metallopeptidase 2): score 0.33; CTD; 1 papers
- SERPINA1 (serpin family A member 1): score 0.33; CTD; 1 papers
- CCL11 (C-C motif chemokine ligand 11): score 0.33; CTD; 2 papers
- SOD1 (superoxide dismutase 1): score 0.33; CTD; 1 papers
- SPP1 (secreted phosphoprotein 1): score 0.33; CTD; 1 papers
- CCR2 (C-C motif chemokine receptor 2): score 0.33; CTD; 1 papers
- BMP7 (bone morphogenetic protein 7): score 0.32; CTD; 1 papers
- CAT (catalase): score 0.32; CTD; 1 papers
- CEBPB (CCAAT enhancer binding protein beta): score 0.32; CTD; 1 papers
- COL3A1 (collagen type III alpha 1 chain): score 0.32; CTD; 1 papers
- EGF (epidermal growth factor): score 0.32; CTD; 1 papers
- ELN (elastin): score 0.32; CTD; 2 papers
- FGF1 (fibroblast growth factor 1): score 0.32; CTD; 1 papers
- FGF7 (fibroblast growth factor 7): score 0.32; CTD; 1 papers
- HMOX1 (heme oxygenase 1): score 0.32; CTD; 1 papers
- MECP2 (methyl-CpG binding protein 2): score 0.32; CTD; 1 papers
- CCL5 (C-C motif chemokine ligand 5): score 0.32; CTD; 1 papers
- SOD3 (superoxide dismutase 3): score 0.32; CTD; 1 papers
- STAT6 (signal transducer and activator of transcription 6): score 0.32; CTD; 1 papers
- ADIPOQ (adiponectin, C1Q and collagen domain containing): score 0.32; CTD; 1 papers
- MIR29C (microRNA 29c): score 0.32; CTD; 1 papers
- MIR30A (microRNA 30a): score 0.32; CTD; 1 papers
- MIR326 (microRNA 326): score 0.32; CTD; 1 papers
- ACTA2 (actin alpha 2, smooth muscle): score 0.31; CTD; 1 papers
- PARP1 (poly(ADP-ribose) polymerase 1): score 0.31; CTD; 1 papers
- CCR3 (C-C motif chemokine receptor 3): score 0.31; CTD; 1 papers
- CSF3 (colony stimulating factor 3): score 0.31; CTD; 1 papers
- IL1RN (interleukin 1 receptor antagonist): score 0.31; CTD; 1 papers
- IL5 (interleukin 5): score 0.31; CTD; 1 papers
- LAMB1 (laminin subunit beta 1): score 0.31; CTD; 1 papers
- SMAD7 (SMAD family member 7): score 0.31; CTD; 1 papers
- PDGFA (platelet derived growth factor subunit A): score 0.31; CTD; 1 papers
- CCL4 (C-C motif chemokine ligand 4): score 0.31; CTD; 1 papers
- GREM1 (gremlin 1, DAN family BMP antagonist): score 0.31; CTD; 1 papers
- MIR125A (microRNA 125a): score 0.31; CTD; 1 papers
- MIR140 (microRNA 140): score 0.31; CTD; 1 papers
- CALCA (calcitonin related polypeptide alpha): score 0.30; CTD; 1 papers
- CEBPA (CCAAT enhancer binding protein alpha): score 0.30; CTD; 1 papers
- CMA1 (chymase 1): score 0.30; CTD; 1 papers
- CFD (complement factor D): score 0.30; CTD; 1 papers
- FYN (FYN proto-oncogene, Src family tyrosine kinase): score 0.30; CTD; 1 papers
- CXCL2 (C-X-C motif chemokine ligand 2): score 0.30; CTD; 1 papers
- IL12B (interleukin 12B): score 0.30; CTD; 1 papers
- PDGFB (platelet derived growth factor subunit B): score 0.30; CTD; 1 papers
- PTX3 (pentraxin 3): score 0.30; CTD; 1 papers
- CCL3 (C-C motif chemokine ligand 3): score 0.30; CTD; 2 papers
- SKIL (SKI like proto-oncogene): score 0.30; CTD; 1 papers
- CYSLTR2 (cysteinyl leukotriene receptor 2): score 0.30; CTD; 1 papers
- MIR101-1 (microRNA 101-1): score 0.30; CTD; 1 papers
- MIR10A (microRNA 10a): score 0.30; CTD; 1 papers
- MIR122 (microRNA 122): score 0.30; CTD; 1 papers
- MIR200C (microRNA 200c): score 0.30; CTD; 2 papers
- MIR26B (microRNA 26b): score 0.30; CTD; 1 papers
- MIR345 (microRNA 345): score 0.30; CTD; 1 papers
- MIR378A (microRNA 378a): score 0.30; CTD; 1 papers
- MIR425 (microRNA 425): score 0.30; CTD; 1 papers

Disease: Pulmonary Fibrosis
UMLS: C0034069
